PMC1557712__F2
Homo sapiens, Harmonizome dataset PFOCR Pathway Figure Associations 2023

Molecular control of alveolar morphogenesis (Pathway Figure Optical Character Recognition, )

Study: PMC1557712
Link: https://pfocr.wikipathways.org/figures/PMC1557712__F2.html
Set type: pathway

Genes (10):
CEND1, ELF5, ERBB4, IGF2, PGR, SOCS1, SOCS2, TF, TGFB1, WNT4
